Disease: Clouston syndrome
Species: Mus musculus
Database: Alliance of Genome Resources disease annotations
Description: An ectodermal dysplasia that is characterized by abnormalities of the hair, nails, and skin, with the teeth and sweat glands being unaffected and that has material basis in heterozygous mutation in the GJB6 gene, which encodes connexin-30, on chromosome 13q12.
Identifier: DOID:14693
Synonyms: autosomal dominant hidrotic ectodermal dysplasia; Clouston's hidrotic ectodermal dysplasia; Clouston's syndrome; Clouston Hidrotic Ectodermal Dysplasia; ECTD2; ECTODERMAL DYSPLASIA 2, CLOUSTON TYPE
Parent terms: is a autosomal dominant disease; is a ectodermal dysplasia
Evidence codes: IEA electronic annotation; TAS traceable author statement

Associated genes (1):
- Gjb6 (gap junction protein, beta 6): implicated, TAS (Gjb6<tm2.2Kwi>) PMID:24685692 | implicated via orthology, IEA based on GJB6 (Hsa)
